Organism: Homo sapiens
Source: ChEA3 tissue library, osteoblast
Content: genes co-expressed with the factor in samples of this tissue

Co-expressed genes (300):
DNM1P28, RP11-113D6.3, AC007559.1, AC010655.1, BNIP3P7, CCL15-CCL14, CT476828.11, CT476828.22, ENPP7P7, MEMO1P5, RP11-501H19.2, RP5-996D20.3, GAPDHP57, GPR15LG, MTND4LP3, TIMM8BP2, SSU72L1, ELK2BP, RP11-350O14.18, RP11-74K11.1, MTND2P4, PCNAP3, S100A11P2, CTC-457E21.5, CTSLP6,
VN1R12P, RP11-350D23.4, RP11-19J5.1, NEK2P4, AK3P4, KLRC4, SPRR2E, RPS3AP53, PGAM1P12, FAM177A1P1, PTP4A1P1, RP11-101P17.15, DEFA11P, PRUNE1P1, AP000721.4, RP11-725G5.3, MAGEA11, RP11-395G17.1, TRBV20OR9-2, RP11-691F15.1, CWH43, IMPDH1P11, AC006427.2, DEFA5, CH17-39B16.5,
MIX23P5, IRGC, TRGV3, AC108938.3, RP11-709P2.1, RP11-255E6.5, KRT18P25, RP11-366M4.19, C18orf63, HNRNPA1P12, AP000936.5, RP11-566K19.5, CSAG3, FGF20, SMIM24, RP11-466G12.3, DEFA9P, RP1-144C9.2, AC114783.1, RPS3AP52, DEFA8P, CTD-2012J19.2, HMGN2P41, RP4-771M4.2, CICP13,
RPL5P13, RPLP2P1, GPR32P1, KIF4B, RP11-277P12.6, RP11-196I18.3, RP11-208G20.2, SGO1P1, DDX50P2, OR1M1, EIF3LP3, ARL2BPP2, LEMD1, SIRPD, CH17-8C20.5, MGAT4D, MRGPRX4, SDHCP4, CHRM4, RP3-393E18.3, IL1A, REC114, HMGB3P6, RPL14P5, PGAM4,
MARK2P17, RP11-318K12.3, RP11-641C17.2, PKLR, OR2B2, CPNE9, AC097711.1, XKR3, ENPP7P9, AC011043.2, AC011841.1, CPSF4L, GABRD, ZNF296, RP11-1094M14.7, FOXA3, CTD-2108O9.4, RPSAP45, AC092570.4, RP5-1024G6.9, IGKV1OR2-108, MT1A, NEK2P2, CKMT1A, PPY,
HNRNPA1P13, ASB15, NIPA2P4, RP11-73B8.1, C10orf95, KRT18P17, PRG2, NUS1P3, PKM, FGG, NDUFA3P6, RP1-3E10.2, RP11-435F17.1, EFNA1, C3orf86P, RP11-529H20.3, CPNE1, RPS17P11, HMGB1P10, RPLP0P7, HSD17B8, RPL30P5, EIF1P2, USP44, RP11-736N17.11,
DCAF12L1, RPRML, RP11-19N8.3, SERPINI2, RP11-184I16.3, UBB, CAB39P1, CRIP3, DENND1C, RPS15AP11, TMPOP1, PLS1, TRIM21, RP11-255H23.2, AP000620.1, SNX5P1, SIAH1P1, NPRL2, RP13-401N8.3, CICP18, ZNF705G, RPL23AP25, PSMA2P3, HMGCLL1, B3GNT3,
CCL8, RPS3AP49, H2AC9P, F13B, GJB5, APOBEC3H, SI, PTMA, CTC-260E6.9, UNG, MRPS27, KB-1396H2.2, RPS3A, OTX1, RP11-5P18.10, CLDN5, PARP4P1, TUBB4A, NELFE, CBX1P2, NPFFR2, GART, MRPL49, PLSCR1, WDR82P2,
RPS7P5, RP11-566K19.8, SNX31, SLC7A13, RP5-961K14.1, AC024067.1, DEFA1B, UBE2L6, MX1, DDX60, MACROH2A1, INPP5D, TUBAL3, PCID2, BAG6, RP11-686D22.6, ANKK1, NIPSNAP1, IFIT1, EIF4A1P2, RP11-815J4.7, VPS33A, EEF1B2P4, CD164L2, ACAD9,
SPANXC, RP11-336N8.3, EEF1A1, CSTF1, CTD-2372A4.1, MRPL38, IMPDH2, RP11-745A24.2, SLC38A3, PSME1, LCN2, SHKBP1, LAP3P2, USP11, SDHAP3, FUZ, GATB, PML, ERC2, RP11-815I9.5, NIF3L1, OR7E19P, GTF3C3, CAPSL, ATG7,
FMNL1, CRYGD, RP11-627K11.3, RPL23AP95, PRPF6, CHEK2, EIF3D, KRT8P47, RUVBL2, CMTR1, UQCRC1, HNRNPA1P28, OAS3, NFKB2, WDR54, LCE1F, TBL3, COG4, RP11-467L13.5, SMIM45, SLC25A51P2, CXCL5, CYP4F23P, VPS52, SPATC1L,
MAEA, KLRC2, GFRA3, ARSL, HADH, ST8SIA6, RPS4XP14, FAM163A, RPL23AP69, SDHA, RP11-69M1.1, CLMN, JUP, PPIAP21, PRIM2, DLST, FTLP12, GPS1, CCL2, SLC27A2, GAPDH, TRAJ23, ERGIC3, KCNAB3, HACL1

Transcription factor: POU4F2 (POU class 4 homeobox 2)
